# alcohol dependence

Organism: Rattus norvegicus
Source: Rat Genome Database disease ontology annotations
Evidence codes: HEP high-throughput expression pattern; IAGP association of genotype and phenotype; IDA direct assay; IEP expression pattern; IMP mutant phenotype; ISO sequence orthology; ISS sequence or structural similarity

A substance dependence that is characterized by tolerance, withdrawal symptoms, increasing use, persistent desire to decrease consumption, time spent obtaining or recovering from alcohol caused by a physical and psychological dependence on alcohol.

Genes annotated directly (134):
- Adcyap1 (adenylate cyclase activating polypeptide 1): susceptibility, ISO PMID:20554694
- Adh1c (alcohol dehydrogenase 1C (class I), gamma polypeptide): ISO from OMIM; ISO from ClinVar PMID:25741868; ISO PMID:27151647
- Adh4 (alcohol dehydrogenase 4 (class II), pi polypeptide): ISO PMID:20077761
- Adra2a (adrenoceptor alpha 2A): IEP PMID:26121187 | susceptibility, ISO PMID:21070505
- Ago1 (argonaute RISC component 1): susceptibility, ISO PMID:25495208
- Ago2 (argonaute RISC catalytic component 2): susceptibility, ISO PMID:25495208
- Ahr (aryl hydrocarbon receptor): ISO PMID:34454169
- Akr1c3 (aldo-keto reductase family 1, member C3): ISO PMID:21323680
- Akt1 (AKT serine/threonine kinase 1): treatment, IDA PMID:25400560; IDA PMID:25813713; IDA PMID:26168897
- Aldh2 (aldehyde dehydrogenase 2 family member): ISO PMID:16679777; ISO PMID:20077761
- Alk (ALK receptor tyrosine kinase): ISO PMID:21703634
- Angpt1 (angiopoietin 1): ISO PMID:27151647
- Ankk1 (ankyrin repeat and kinase domain containing 1): susceptibility, ISO PMID:23443985; ISO PMID:28574012
- App (amyloid beta precursor protein): IEP PMID:24595328
- Ar (androgen receptor): ISO PMID:24271034 | severity, ISO PMID:19231085
- Arrb2 (arrestin, beta 2): IEP PMID:34919270
- Avp (arginine vasopressin): IEP PMID:9622448; ISO PMID:15608610; ISO PMID:7106059
- Avpr1b (arginine vasopressin receptor 1B): IEP PMID:21309953
- Bdnf (brain-derived neurotrophic factor): disease progression, ISO PMID:19170664 | sexual dimorphism, ISO PMID:37303582 | treatment, IDA PMID:34453945; IEP PMID:32579730
- Bmal1 (basic helix-loop-helix ARNT like 1): susceptibility, ISO PMID:20554694
- Bmal2 (basic helix-loop-helix ARNT like 2): susceptibility, ISO PMID:20554694
- Bptf (bromodomain PHD finger transcription factor): ISO PMID:27151647
- Cacna1c (calcium voltage-gated channel subunit alpha1 C): IEP PMID:25556199; IEP PMID:27905406
- Calm1 (calmodulin 1): IDA PMID:11072096
- Calm2 (calmodulin 2): IDA PMID:11072096
- Calm3 (calmodulin 3): IDA PMID:11072096
- Camk4 (calcium/calmodulin-dependent protein kinase IV): susceptibility, ISO PMID:28734942
- Cartpt (CART prepropeptide): susceptibility, ISO PMID:15234472; ISO PMID:20362026
- Cck (cholecystokinin): susceptibility, ISO PMID:9622381
- Ccser1 (coiled-coil serine-rich protein 1): susceptibility, ISO PMID:28990359
- Cdk20 (cyclin-dependent kinase 20): susceptibility, ISO PMID:18438686
- Ces1d (carboxylesterase 1D): ISO PMID:8730217
- Chat (choline O-acetyltransferase): ISO PMID:8436061
- Chrna3 (cholinergic receptor nicotinic alpha 3 subunit): susceptibility, ISO PMID:24057674
- Chrnb3 (cholinergic receptor nicotinic beta 3 subunit): susceptibility, ISO PMID:24057674
- Clock (clock circadian regulator): exacerbates, ISO PMID:23722243
- Cnr1 (cannabinoid receptor 1): IEP PMID:34965406
- Comt (catechol-O-methyltransferase): disease progression, ISO PMID:16984965 | onset, ISO PMID:10698363; ISO PMID:11244495; ISO PMID:25035107 | sexual dimorphism, ISO PMID:20860878 | susceptibility, ISO PMID:16499480; ISO PMID:16648777; ISO PMID:20517217; 4 more
- Cpe (carboxypeptidase E): ISO PMID:20201924; ISO PMID:27151647
- Creb1 (cAMP responsive element binding protein 1): IEP PMID:19324071; IEP PMID:37031608; ISO PMID:21951632; 1 more | treatment, IDA PMID:32579730; IEP PMID:34453945
- Crh (corticotropin releasing hormone): IMP PMID:22153590
- Cyp2d4 (cytochrome P450, family 2, subfamily d, polypeptide 4): ISO PMID:12354285
- Cyp2e1 (cytochrome P450, family 2, subfamily e, polypeptide 1): IDA PMID:9927612
- Cyp3a2 (cytochrome P450, family 3, subfamily a, polypeptide 2): IDA PMID:9927612
- Cyp3a23-3a1 (cytochrome P450, family 3, subfamily a, polypeptide 23-polypeptide 1): IDA PMID:9927612
- Dagla (diacylglycerol lipase, alpha): IEP PMID:34965406
- Dbi (diazepam binding inhibitor, acyl-CoA binding protein): susceptibility, ISO PMID:18240651; ISO PMID:24818357
- Dgcr8 (DGCR8 microprocessor complex subunit): susceptibility, ISO PMID:25495208
- Drd1 (dopamine receptor D1): IMP PMID:17360123
- Drd2 (dopamine receptor D2): IEP PMID:29205397 | onset, ISO PMID:23238469 | susceptibility, ISO PMID:36825486
- Fkbp5 (FKBP prolyl isomerase 5): IEP PMID:27709495; ISO PMID:27527158 | susceptibility, ISO PMID:27527158; ISO PMID:27709495
- Fmn1 (formin 1): ISO PMID:27151647
- Fos (Fos proto-oncogene, AP-1 transcription factor subunit): IEP PMID:14574439; IEP PMID:17360123 | treatment, IDA PMID:29926762; IEP PMID:17723286
- Fosb (FosB proto-oncogene, AP-1 transcription factor subunit): IEP PMID:19324071; IEP PMID:33662520 | treatment, IEP PMID:20626732
- Fyn (FYN proto-oncogene, Src family tyrosine kinase): severity, ISO PMID:14675807 | susceptibility, ISO PMID:18849153
- Gabbr1 (gamma-aminobutyric acid type B receptor subunit 1): HEP PMID:22253714 | susceptibility, ISO PMID:10412185; ISO PMID:25191505; ISO PMID:26727527 | treatment, IMP PMID:36095322; ISO PMID:29968397; ISO PMID:36095322
- Gabbr2 (gamma-aminobutyric acid type B receptor subunit 2): HEP PMID:22253714
- Gabra2 (gamma-aminobutyric acid type A receptor subunit alpha 2): ISO from ClinVar PMID:25741868 | susceptibility, ISO from OMIM
- Gabrb3 (gamma-aminobutyric acid type A receptor subunit beta 3): susceptibility, ISO PMID:14745296
- Gabrd (gamma-aminobutyric acid type A receptor subunit delta): sexual dimorphism, IEP PMID:34965406
- Gabrg2 (gamma-aminobutyric acid type A receptor subunit gamma 2): HEP PMID:22253714; ISO PMID:15630072; ISO PMID:22253714
- Gad1 (glutamate decarboxylase 1): onset, ISO PMID:19111404 | susceptibility, ISO PMID:17067345
- Gad2 (glutamate decarboxylase 2): susceptibility, ISO PMID:17034009
- Gdnf (glial cell derived neurotrophic factor): IMP PMID:24801661; ISO PMID:20553781 | treatment, IDA PMID:19232578; IMP PMID:15659598
- Gemin4 (gem (nuclear organelle) associated protein 4): susceptibility, ISO PMID:25495208
- Ggt1 (gamma-glutamyltransferase 1): IEP PMID:6113606
- Gphn (gephyrin): sexual dimorphism, IEP PMID:34965406
- Gpsm1 (G-protein signaling modulator 1): ameliorates, IMP PMID:18719114
- Gria1 (glutamate ionotropic receptor AMPA type subunit 1): ameliorates, ISO PMID:33955100
- Grin2a (glutamate ionotropic receptor NMDA type subunit 2A): ameliorates, ISO PMID:29953905; ISO PMID:33052417 | susceptibility, ISO PMID:21507155
- Grm5 (glutamate metabotropic receptor 5): ameliorates, IMP PMID:22296815
- Grm8 (glutamate metabotropic receptor 8): susceptibility, ISO PMID:25978827
- Gstt1 (glutathione S-transferase theta 1): ISO PMID:29582627
- Hmgb1 (high mobility group box 1): ISO PMID:23206318
- Htr1a (5-hydroxytryptamine receptor 1A): ISO PMID:19060480; ISO PMID:22176604; ISO PMID:23216389
- Htr1b (5-hydroxytryptamine receptor 1B): onset, ISO PMID:21172311; ISO PMID:21906503 | sexual dimorphism, ISO PMID:11104852 | susceptibility, ISO PMID:12022963; ISO PMID:22005095
- Htr2a (5-hydroxytryptamine receptor 2A): IEP PMID:15080502; ISO PMID:19060480; ISO PMID:21930285 | disease progression, ISO PMID:23321485 | treatment, IMP PMID:8822536
- Htr3a (5-hydroxytryptamine receptor 3A): IEP PMID:25722691; ISO PMID:24590108 | exacerbates, ISO PMID:27144979 | susceptibility, ISO PMID:23757001 | treatment, ISO PMID:23897038
- Il1rn (interleukin 1 receptor antagonist): ISO PMID:14634483
- Kcnb2 (potassium voltage-gated channel subfamily B member 2): ISO PMID:27151647
- Lep (leptin): IDA PMID:29912265; IDA PMID:30650427; IEP PMID:29912265 | severity, ISO PMID:19884906
- Mapk1 (mitogen activated protein kinase 1): treatment, IDA PMID:34453945
- Mapk3 (mitogen activated protein kinase 3): treatment, IDA PMID:34453945
- Mapt (microtubule-associated protein tau): IEP PMID:24595328
- Mc4r (melanocortin 4 receptor): treatment, IMP PMID:24635847
- Mgll (monoglyceride lipase): IEP PMID:34965406
- Ncam1 (neural cell adhesion molecule 1): susceptibility, ISO PMID:17761687
- Ngf (nerve growth factor): IEP PMID:8733743; ISO PMID:16737466; ISO PMID:17434673
- Ngfr (nerve growth factor receptor): IEP PMID:7609866
- Nkain2 (sodium/potassium transporting ATPase interacting 2): susceptibility, ISO PMID:21445666
- Npy (neuropeptide Y): susceptibility, ISO PMID:20554694
- Npy2r (neuropeptide Y receptor Y2): ISO PMID:18828811
- Nr3c1 (nuclear receptor subfamily 3, group C, member 1): treatment, IMP PMID:25886852; ISO PMID:26121746
- Nr3c2 (nuclear receptor subfamily 3, group C, member 2): IEP PMID:28461696
- Nrm (nurim): ISO PMID:27151647
- Nrxn3 (neurexin 3): susceptibility, ISO PMID:17804423
- Ntrk2 (neurotrophic receptor tyrosine kinase 2): ISO PMID:17200667 | onset, ISO PMID:28512340
- Ntsr1 (neurotensin receptor 1): susceptibility, ISO PMID:23743782
- Nucb2 (nucleobindin 2): IEP PMID:37031608
- Oprd1 (opioid receptor, delta 1): ISO PMID:17622222
- Oprk1 (opioid receptor, kappa 1): IEP PMID:21507157; ISO PMID:16924269; ISO PMID:17622222; 1 more
- Oprl1 (opioid related nociceptin receptor 1): IMP PMID:24169802 | ameliorates, IAGP PMID:27562376
- Oprl1<m1Hubr>: ameliorates, IAGP PMID:27562376
- Oprm1 (opioid receptor, mu 1): ISO PMID:16679777 | sexual dimorphism, ISO PMID:20077761 | treatment, ISO PMID:18250251; ISO PMID:20077761; ISO PMID:30748046
- Oxtr (oxytocin receptor): ameliorates, ISO PMID:27306084 | susceptibility, ISO PMID:37520225 | treatment, IMP PMID:25449413; ISO PMID:28150062
- Pde4b (phosphodiesterase 4B): susceptibility, ISO PMID:18438686
- Pdyn (prodynorphin): IEP PMID:21507157; ISO PMID:16924269; ISO PMID:21521424; 4 more | disease progression, ISO PMID:26502829
- Per2 (period circadian regulator 2): ISO PMID:30597578; ISO PMID:31329297
- Pknox2 (PBX/knotted 1 homeobox 2): ISO PMID:27151647
- Pkp2 (plakophilin 2): ISO PMID:28714806
- Pnoc (prepronociceptin): IEP PMID:21507157; IMP PMID:16788074; IMP PMID:21223310; 1 more
- Pomc (proopiomelanocortin): IDA PMID:24635847; IEP PMID:11981131; IEP PMID:7662043; 5 more
- Prl (prolactin): treatment, ISO PMID:11418230
- Rela (RELA proto-oncogene, NF-kB subunit): treatment, IDA PMID:25400560
- Rgs4 (regulator of G-protein signaling 4): susceptibility, ISO PMID:20430014
- Rgs6 (regulator of G-protein signaling 6): ISO PMID:27151647
- Sigmar1 (sigma non-opioid intracellular receptor 1): IEP PMID:29205397 | susceptibility, ISO PMID:14706429
- Slc1a2 (solute carrier family 1 member 2): IEP PMID:29753887; IEP PMID:33075417 | treatment, IDA PMID:25400560; IDA PMID:25813713; IDA PMID:26168897; 9 more
- Slc29a1 (solute carrier family 29 member 1): ISS from MouseDO | treatment, IEP PMID:23893122
- Slc2a1 (solute carrier family 2 member 1): treatment, IDA PMID:21422004
- Slc6a1 (solute carrier family 6 member 1): susceptibility, ISO PMID:26727527
- Slc6a2 (solute carrier family 6 member 2): susceptibility, ISO PMID:21070505
- Slc6a4 (solute carrier family 6 member 4): disease progression, ISO PMID:18552399
- Slc7a11 (solute carrier family 7 member 11): IEP PMID:29753887 | treatment, IDA PMID:27993695; IEP PMID:24535561; IEP PMID:27199635; 1 more
- Srd5a1 (steroid 5 alpha-reductase 1): ISO PMID:21323680
- Tacr3 (tachykinin receptor 3): susceptibility, ISO PMID:18422838
- Tas2r118 (taste receptor, type 2, member 118): ISO from ClinVar PMID:25741868 | susceptibility, ISO from OMIM
- Tbx19 (T-box transcription factor 19): susceptibility, ISO PMID:18438686
- Tlr2 (toll-like receptor 2): ISO PMID:23206318
- Tlr3 (toll-like receptor 3): ISO PMID:23206318
- Tlr4 (toll-like receptor 4): ISO PMID:23206318
- Tph2 (tryptophan hydroxylase 2): ISO PMID:26232682
- Ttc12 (tetratricopeptide repeat domain 12): susceptibility, ISO PMID:17761687
- Vwf (von Willebrand factor): ISO PMID:16269920; ISO PMID:23981442

Shown not to apply (9):
- Tph2 : no association, ISO PMID:17251907; ISO PMID:18405071
- Drd4 (dopamine receptor D4): no association, ISO PMID:9342196
- Oprm1 : no association, ISO PMID:11424981; ISO PMID:17374034; ISO PMID:24035285; 1 more
- Pdyn : no association, ISO PMID:24035285
- Oprk1 : no association, ISO PMID:24035285
- Htr2a : no association, ISO PMID:19328219
- Pomc : no association, ISO PMID:24035285
- Dbi : no association, ISO PMID:21226341
- Htr1b : no association, ISO PMID:11827742

Identifier: DOID:0050741
Synonyms: alcohol addiction; alcoholism
Parent terms: is a Alcohol-Related Disorders; is a substance dependence
